# serine-type endopeptidase activity

Organism: Mus musculus
Source: Gene Ontology annotations
Aspect: molecular function
Evidence codes: EXP inferred from experiment; IBA biological aspect of ancestor; IDA direct assay; IEA electronic annotation; IMP mutant phenotype; ISM sequence model; ISO sequence orthology; ISS sequence or structural similarity; NAS non-traceable author statement; TAS traceable author statement

Catalysis of the hydrolysis of internal, alpha-peptide bonds in a polypeptide chain by a catalytic mechanism that involves a catalytic triad consisting of a serine nucleophile that is activated by a proton relay involving an acidic residue (e.g. aspartate or glutamate) and a basic residue (usually histidine).

Genes annotated directly (49):
- Acr (acrosin prepropeptide): enables, TAS PMID:12398221; IEA; ISS; IBA; 1 more
- Adam17 (a disintegrin and metallopeptidase domain 17): enables, TAS
- Cela1 (chymotrypsin-like elastase family, member 1): enables, IDA (has input Il33; part of protein maturation) PMID:35749514; IEA; IBA
- Corin (corin, serine peptidase): enables, IMP PMID:11884416; IEA; ISS; ISO
- Ctrb1 (chymotrypsinogen B1): enables, IDA (has input Try5) PMID:23814066; IDA (has input Try4) PMID:23814066; IEA; IBA; 1 more
- Ctrc (chymotrypsin C): enables, IDA (has input Try5) PMID:23814066; IDA (has input Try4) PMID:23814066; IEA; IBA
- Ctsc (cathepsin C): enables, IMP PMID:20435891
- Ctsh (cathepsin H): enables, IMP PMID:20435891
- Dag1 (dystroglycan 1): enables, ISO
- Elane (elastase, neutrophil expressed): enables, IDA PMID:17878334; IEA; IBA; ISO
- F2 (coagulation factor II): enables, IDA (occurs in vibrissa follicle; has input F2) PMID:18398001; IDA PMID:18398001; IEA; IBA; 1 more
- F3 (coagulation factor III, tissue factor): contributes to, ISO
- F7 (coagulation factor VII): contributes to, IEA; ISO | enables, IEA; IBA
- Fap (fibroblast activation protein): enables, EXP PMID:24371721; IEA; ISS; ISO
- Furin (furin, paired basic amino acid cleaving enzyme): enables, EXP PMID:12447384; EXP PMID:18713856; TAS; IEA; 3 more
- Gzma (granzyme A): enables, IDA PMID:3555842; IEA; ISS; IBA; 1 more
- Gzmb (granzyme B): enables, IDA PMID:3555842; IDA (has input Casp7; part of protein maturation; part of defense response to bacterium) PMID:35705808; IEA; IBA; 1 more
- Gzmd (granzyme D): enables, IDA PMID:3555842; IEA; IBA; ISO
- Gzmf (granzyme F): enables, IDA PMID:3555842; IEA; IBA; ISO
- Klk1b24 (kallikrein 1-related peptidase b24): enables, NAS PMID:11082197; IEA; IBA
- Klk1b27 (kallikrein 1-related peptidase b27): enables, IDA PMID:11082197; IEA; IBA
- Klk1b5 (kallikrein 1-related peptidase b5): enables, IDA PMID:24352040; IEA; IBA; ISO; 1 more
- Klk8 (kallikrein related-peptidase 8): enables, IDA PMID:12944500; IDA PMID:9556608; IEA; IBA; 1 more
- Masp1 (MBL associated serine protease 1): enables, IDA PMID:18424734; IEA; IBA; ISO; 1 more
- Mbtps1 (membrane-bound transcription factor peptidase, site 1): enables, IDA (has input Bdnf) PMID:9990022; TAS; IEA; IBA; 1 more
- Mcpt4 (mast cell protease 4): enables, IDA PMID:12900518; IEA; IBA
- Mmp2 (matrix metallopeptidase 2): enables, ISO
- Mmp8 (matrix metallopeptidase 8): enables, ISS; IEA; ISO
- Mmp9 (matrix metallopeptidase 9): enables, ISO
- Pcsk1 (proprotein convertase subtilisin/kexin type 1): enables, IMP (part of insulin processing; occurs in secretory granule) PMID:12136131; IDA PMID:8262946; TAS; IEA; 2 more
- Pcsk2 (proprotein convertase subtilisin/kexin type 2): enables, IDA (has input Oxt; part of peptide hormone processing) PMID:17467653; IDA PMID:8262946; IMP (part of insulin processing; occurs in secretory granule) PMID:9452465; TAS; 3 more
- Pcsk5 (proprotein convertase subtilisin/kexin type 5): enables, IDA PMID:8468318; IEA; IBA; ISO
- Pcsk9 (proprotein convertase subtilisin/kexin type 9): enables, IEA; IBA; ISO; ISS PMID:12552133
- Plat (plasminogen activator, tissue): enables, IDA PMID:15372073; IEA; IBA; ISO
- Plau (plasminogen activator, urokinase): enables, IDA PMID:28611361; IDA PMID:30707839; IEA; IBA; 1 more
- Prss12 (serine protease 12 neurotrypsin (motopsin)): enables, IDA PMID:17223089; IEA; IBA
- Prss2 (serine protease 2): enables, IDA PMID:23814066; IEA; ISS; IBA; 1 more
- Prss21 (serine protease 21): enables, IDA PMID:11861648; IEA; IBA
- Prss36 (serine protease 36): enables, IEA; IBA; ISO PMID:15536082
- Prss3b (serine protease 3B): enables, IDA PMID:23814066; TAS PMID:30487519; IEA
- Prss56 (serine protease 56): enables, IDA PMID:21532570; IEA; IBA
- Rhbdd1 (rhomboid domain containing 1): enables, IEA; IBA; ISO; ISS PMID:18953687
- Rhbdl2 (rhomboid like 2): enables, IMP PMID:21439629; IEA; IBA; ISO
- St14 (suppression of tumorigenicity 14 (colon carcinoma)): enables, EXP PMID:20657595; IEA
- Tmprss11c (transmembrane protease, serine 11c): enables, IDA PMID:18215125; IEA
- Tmprss6 (transmembrane serine protease 6): enables, IEA; ISS
- Try4 (trypsin 4): enables, IDA PMID:23814066; IEA; IBA; ISO
- Try5 (trypsin 5): enables, IDA PMID:23814066; IEA; IBA; ISO
- Tysnd1 (trypsin domain containing 1): enables, EXP PMID:17255948; IEA; ISS; IBA; 1 more

Genes annotated directly: enables, IEA (40):
Cfi, Ctrl, F11, Gm61961, Immp1l, Immp2l, Klk10, Klk12, Klk9, Klkb1, Lonp2, Ltf, Prepl, Prss23, Prss27, Prss34, Prss35, Prss41, Prss47, Prss50, Prss52, Prss55, Prss59, Prss8, Tmprss11a,
Tmprss11b, Tmprss11d, Tmprss11e, Tmprss11f, Tmprss11g, Tmprss12, Tmprss13, Tmprss15, Tmprss3, Tmprss4, Tmprss5, Tmprss7, Tmprss9, Tpp1, Tpp2

Genes annotated directly: enables, IEA; IBA; ISO (22):
- Apeh (acylpeptide hydrolase)
- Cela2a (chymotrypsin-like elastase family, member 2A)
- Cma1 (chymase 1, mast cell)
- Cma2 (chymase 2, mast cell)
- F10 (coagulation factor X)
- F12 (coagulation factor XII (Hageman factor))
- F9 (coagulation factor IX)
- Gm2663 (predicted gene 2663)
- Gzmc (granzyme C)
- Gzme (granzyme E)
- Gzmg (granzyme G)
- Htra2 (HtrA serine peptidase 2)
- Klk1 (kallikrein 1)
- Klk1b11 (kallikrein 1-related peptidase b11)
- Mcpt9 (mast cell protease 9)
- Mcptl (mast cell protease-like)
- Pcsk6 (proprotein convertase subtilisin/kexin type 6)
- Prss1l (serine protease 1 (trypsin 1) like)
- Prss3 (serine protease 3)
- Prss3l (serine protease 3 like)
- Prtn3 (proteinase 3)
- Try10 (trypsin 10)

Genes annotated directly: enables, IEA; ISS; ISO (4):
- C2 (complement C2)
- Cfb (complement factor B)
- Sec11a (SEC11 homolog A, signal peptidase complex subunit)
- Sec11c (SEC11 homolog C, signal peptidase complex subunit)

Genes annotated directly: enables, IEA; IBA (54):
C1rl, Cela3a, Cela3b, Egfbp2, Habp2, Hgfac, Htra1, Htra3, Htra4, Klk11, Klk13, Klk15, Klk1b1, Klk1b16, Klk1b21, Klk1b22, Klk1b26, Klk1b3, Klk1b4, Klk1b8, Klk1b9, Klk4, Klk7, Mcpt1, Mcpt2,
Mcpt8, Pcsk4, Pcsk7, Proz, Prss28, Prss29, Prss32, Prss33, Prss38, Prss39, Prss40, Prss42, Prss43, Prss44, Prss45, Prss46, Prss48, Prss51, Prss53, Prss54, Prss57, Prss58, Rhbdd2, Rhbdd3, Rhbdl1,
Rhbdl3, Tpsab1, Tpsb2, Tpsg1

Genes annotated directly: enables, IEA; ISO (12):
1810009J06Rik, Dpp4, Gzmm, Gzmn, Hpn, Klk5, Klk6, Lonp1, Plg, Prep, Prss22, Tmprss2

Genes annotated directly: enables, IEA; ISS; IBA; ISO (14):
C1ra, C1rb, C1s1, C1s2, Cfd, Clpp, Ctsg, Gzmk, Klk14, Masp2, Ovch2, Parl, Proc, Prss30

Genes annotated directly: enables, IBA (6):
- Prrg3 (proline rich Gla (G-carboxyglutamic acid) 3 (transmembrane))
- Prrg2 (proline-rich Gla (G-carboxyglutamic acid) polypeptide 2)
- Hp (haptoglobin)
- Prrg1 (proline rich Gla (G-carboxyglutamic acid) 1)
- Prrg4 (proline rich Gla (G-carboxyglutamic acid) 4 (transmembrane))
- Ubac2 (ubiquitin associated domain containing 2)

Shown not to apply (3):
- Prss37 (serine protease 37): enables, IBA
- Rhbdf1 (rhomboid 5 homolog 1): enables, IBA
- Rhbdf2 (rhomboid 5 homolog 2): enables, IDA PMID:21439629; IBA

Complexes and other annotated entities (7):
- Alternative pathway pathogen cell-bound C3 convertase complex C3bBbP: enables, NAS PMID:23901101
- Alternative pathway pathogen cell-bound C5 convertase complex C3bBbC3bP: enables, NAS PMID:23901101
- Alternative pathway C3 convertase complex C3bBb: enables, NAS PMID:27031863
- Complement C1 complex, C1ra-C1sa variant: enables, NAS PMID:11527969
- Complement C1 complex, C1rb-C1sb variant: enables, NAS PMID:11527969
- Alternative pathway solid-phase C5 convertase complex C3bBbC3b: enables, NAS PMID:27031863
- Alternative pathway fluid-phase C3 convertase complex C3(H2O)Bb: enables, NAS PMID:27031863

Identifier: GO:0004252
Parent terms: is a endopeptidase activity; is a serine-type peptidase activity
